Organism: Homo sapiens
Source: miEAA, GO Annotations indirect mature

microRNAs (1):
hsa-miR-335-5p

microRNA set: establishment of organelle localization (GO:0051656)
